Gene set: Verapamil
Species: Homo sapiens
Database: Enrichr library MAGMA Drugs and Diseases
Set type: genes mapped to variants associated with a trait
Resource: https://github.com/nybell/drugsets/tree/main/DATA/GENESETS

Genes (47):
- ABCB1 (ATP binding cassette subfamily B member 1)
- ABCC1 (ATP binding cassette subfamily C member 1 (ABCC1 blood group))
- BAX (BCL2 associated X, apoptosis regulator)
- CACNA1A (calcium voltage-gated channel subunit alpha1 A)
- CACNA1B (calcium voltage-gated channel subunit alpha1 B)
- CACNA1C (calcium voltage-gated channel subunit alpha1 C)
- CACNA1D (calcium voltage-gated channel subunit alpha1 D)
- CACNA1F (calcium voltage-gated channel subunit alpha1 F)
- CACNA1G (calcium voltage-gated channel subunit alpha1 G)
- CACNA1I (calcium voltage-gated channel subunit alpha1 I)
- CACNA1S (calcium voltage-gated channel subunit alpha1 S)
- CACNB1 (calcium voltage-gated channel auxiliary subunit beta 1)
- CACNB2 (calcium voltage-gated channel auxiliary subunit beta 2)
- CACNB3 (calcium voltage-gated channel auxiliary subunit beta 3)
- CACNB4 (calcium voltage-gated channel auxiliary subunit beta 4)
- CACNG1 (calcium voltage-gated channel auxiliary subunit gamma 1)
- CXCL8 (C-X-C motif chemokine ligand 8)
- CYP3A4 (cytochrome P450 family 3 subfamily A member 4)
- GRK4 (G protein-coupled receptor kinase 4)
- GSTP1 (glutathione S-transferase pi 1)
- HSPA4 (heat shock protein family A (Hsp70) member 4)
- IL1B (interleukin 1 beta)
- IL2RA (interleukin 2 receptor subunit alpha)
- KCNA10 (potassium voltage-gated channel subfamily A member 10)
- KCNA4 (potassium voltage-gated channel subfamily A member 4)
- KCNA7 (potassium voltage-gated channel subfamily A member 7)
- KCNH2 (potassium voltage-gated channel subfamily H member 2)
- KCNIP1 (potassium voltage-gated channel interacting protein 1)
- KCNJ11 (potassium inwardly rectifying channel subfamily J member 11)
- KCNJ5 (potassium inwardly rectifying channel subfamily J member 5)
- KCNMB1 (potassium calcium-activated channel subfamily M regulatory beta subunit 1)
- LDLR (low density lipoprotein receptor)
- MYC (MYC proto-oncogene, bHLH transcription factor)
- NALCN (sodium leak channel, non-selective)
- NOS1AP (nitric oxide synthase 1 adaptor protein)
- NR1H3 (nuclear receptor subfamily 1 group H member 3)
- PLAU (plasminogen activator, urokinase)
- PLEKHH2 (pleckstrin homology, MyTH4 and FERM domain containing H2)
- PTPRD (protein tyrosine phosphatase receptor type D)
- SCN5A (sodium voltage-gated channel alpha subunit 5)
- SLC29A4 (solute carrier family 29 member 4)
- SLC2A4 (solute carrier family 2 member 4)
- SLC6A4 (solute carrier family 6 member 4)
- TGFB1 (transforming growth factor beta 1)
- TPCN1 (two pore segment channel 1)
- TPCN2 (two pore segment channel 2)
- TYMS (thymidylate synthetase)
